# phosphatase binding (GO:0019902)

Organism: Caenorhabditis elegans
Source: WormEnrichr library GO Molecular Function AutoRIF Predicted zscore
Set type: genes predicted for the term from their co-expression with genes already linked to it

Genes (200):
acy-1 aex-3 anoh-2 ark-1 B0198.3 bam-2 bug-1 C03H5.6 C14A11.2 C29H12.6 C35E7.4 cam-1 cbp-1 ccb-1 cdka-1 ceh-24 ceh-44 cest-19 cfi-1 che-3 ckk-1 ckr-2 cls-3 cpna-5 csk-1
ctbp-1 daf-1 daf-19 daf-3 daf-5 ddr-1 ddr-2 dgk-1 dgk-3 DH11.5 dip-2 dop-5 dpy-21 dyn-1 egl-10 egl-2 egl-27 egl-30 ehs-1 F07C6.4 F10E7.9 F26F12.3 F28E10.1 F32B5.7 F33G12.6
F47G4.4 F53C3.5 F54C8.6 F54C9.7 F54E4.3 fmi-1 fmil-1 frm-3 frm-8 ftt-2 gbb-1 glc-3 gogo-1 gpa-7 gpb-1 gpcp-1 grk-1 grk-2 H10E21.5 hda-4 jac-1 jip-1 jnk-1 K05F1.6 K09F5.6
K10C3.4 lad-2 lat-1 ldb-1 let-526 lin-14 lin-59 lst-6 M01B12.4 M02E1.1 M03C11.1 madd-2 magi-1 mapk-15 marc-5 max-1 mbk-2 mfsd-6 mgl-3 mig-10 mig-38 mig-39 miz-1 mpz-1 nca-2
nhl-2 nhl-3 nhr-1 nhr-20 nlr-1 nrsn-1 nrx-1 nsf-1 olrn-1 pac-1 pde-3 pis-1 pitp-1 pkc-1 plc-1 pll-1 plx-1 plx-2 pqn-41 prhg-1 ptl-1 ptp-1 ptp-3 qui-1 R04E5.8
R10F2.5 rbf-1 rgs-1 rgs-6 rimb-1 rin-1 rpi-2 rpm-1 sad-1 sam-10 sax-7 set-16 set-19 sipa-1 slo-1 sma-9 smp-1 snx-27 spc-1 sul-2 sup-37 syd-1 syd-2 syg-1 T04C9.1
T28B11.1 T28D6.4 tba-5 tbc-8 ten-1 toca-1 toe-4 tol-1 trk-1 trp-2 twk-2 ubc-17 unc-1 unc-10 unc-103 unc-13 unc-14 unc-16 unc-18 unc-2 unc-26 unc-33 unc-34 unc-41 unc-44
unc-53 unc-7 unc-70 unc-73 unc-79 unc-80 unc-9 vab-1 vab-15 W03G11.4 W06H8.6 wdfy-3 wnk-1 Y39G10AR.11 Y43F8C.3 Y50D7A.8 Y54G2A.26 Y64G10A.7 Y73F8A.5 Y97E10AR.1 zag-1 zfh-2 zfp-1 ZK287.1 zoo-1
